GO term: pseudouridylate synthase activity
Species: Saccharomyces cerevisiae S288C
Database: Gene Ontology annotations
Description: Catalysis of the reaction: D-ribose 5-phosphate + uracil = H2O + pseudouridine 5'-phosphate.
Identifier: GO:0004730
Synonyms: pseudouridine monophosphate synthase activity; pseudouridine-5'-phosphate glycosidase activity
Parent terms: is a hydro-lyase activity
Aspect: molecular function
Evidence codes: IMP mutant phenotype

Genes annotated directly (1):
- PUS5 (pseudouridine synthase PUS5): enables, IMP PMID:10756195
